# negative regulation of smooth muscle cell-matrix adhesion

Organism: Bos taurus
Source: Gene Ontology annotations
Aspect: biological process
Evidence codes: ISS sequence or structural similarity

Any process that stops, prevents, or reduces the frequency, rate or extent of smooth muscle cell-matrix adhesion.

Genes annotated directly (1):
- APOD (apolipoprotein D): involved in, ISS

Identifier: GO:2000098
Parent terms: is a negative regulation of cell-matrix adhesion; is a regulation of smooth muscle cell-matrix adhesion
Regulates: negatively regulates smooth muscle cell-matrix adhesion
